embryonic digestive tract morphogenesis
Mus musculus, Gene Ontology annotations

The process in which the anatomical structures of the digestive tract are generated and organized during embryonic development. The digestive tract is the anatomical structure through which food passes and is processed.

Identifier: GO:0048557
Parent terms: is a embryonic organ morphogenesis; part of digestive tract morphogenesis; part of embryonic digestive tract development
Child terms with annotated genes: embryonic ectodermal digestive tract morphogenesis (1)
Aspect: biological process
Evidence codes: IDA direct assay; IEA electronic annotation; IGI genetic interaction; IMP mutant phenotype; ISO sequence orthology; ISS sequence or structural similarity; TAS traceable author statement

Genes annotated directly (21):
- Fgf10 (fibroblast growth factor 10): acts upstream of or within, IMP PMID:15017552; IMP PMID:16618415
- Fgfr2 (fibroblast growth factor receptor 2): acts upstream of or within, IMP PMID:16618415; IMP PMID:21492869; IMP PMID:21550054
- Foxf1 (forkhead box F1): involved in, IEA; ISO
- Gata4 (GATA binding protein 4): acts upstream of or within, IMP PMID:16127717
- Gli3 (GLI-Kruppel family member GLI3): acts upstream of or within, IMP PMID:16247775
- Hlx (H2.0-like homeobox): acts upstream of or within, IMP PMID:8557196
- Hnf1b (HNF1 homeobox B): acts upstream of or within, IMP PMID:18635606
- Id2 (inhibitor of DNA binding 2): involved in, IDA PMID:16888283
- Ihh (Indian hedgehog): acts upstream of or within, IMP PMID:10821773 | involved in, IEA
- Nipbl (NIPBL cohesin loading factor): involved in, IEA; ISO
- Ovol2 (ovo like zinc finger 2): acts upstream of or within, IMP PMID:16423343
- Pdgfra (platelet derived growth factor receptor, alpha polypeptide): involved in, IMP PMID:10903171
- Pitx2 (paired-like homeodomain transcription factor 2): acts upstream of or within, IMP PMID:21550054
- Rbpms2 (RNA binding protein with multiple splicing 2): involved in, ISS
- Shh (sonic hedgehog signaling molecule): acts upstream of or within, IMP PMID:10821773 | involved in, TAS PMID:11001584; IEA
- Shox2 (SHOX homeobox 2): acts upstream of or within, IMP PMID:16141225
- Six2 (sine oculis-related homeobox 2): involved in, IMP PMID:19660448
- Sox11 (SRY (sex determining region Y)-box 11): involved in, IMP PMID:15254231
- Tcf21 (transcription factor 21): involved in, ISS; ISO; IEA
- Tcf7 (transcription factor 7, T cell specific): acts upstream of or within, IGI with Tcf7l2 PMID:15057272
- Tcf7l2 (transcription factor 7 like 2, T cell specific, HMG box): acts upstream of or within, IGI with Tcf7 PMID:15057272
